Compounds and their targets, Probes & Drugs
Organism: Homo sapiens
Each line gives the genes, then the name.

AKR1B1 (biochemical pActivity 5.05) -> PD241727
AKR1B1 (biochemical pActivity 5.06) -> PD242654
AKR1B1 (biochemical pActivity 5.09) -> PD219896
AKR1B1 (biochemical pActivity 5.1) -> β-Glucogallin
AKR1B1 (biochemical pActivity 5.1) -> PD242655
AKR1B1 (biochemical pActivity 5.11) -> α-Viniferin
AKR1B1 (biochemical pActivity 5.11) -> N-Phenyl-hippursaeure
AKR1B1 (biochemical pActivity 5.14); MAPK10 (biochemical pActivity 4.79); MAPK14 (biochemical pActivity 4.62) -> NEVADENSIN
AKR1B1 (biochemical pActivity 5.16) -> TINGENIN B
AKR1B1 (biochemical pActivity 5.16); AKR1B10 (biochemical pActivity 7.76; cellular pActivity 7.57) -> ISOLITHOCHOLIC ACID
AKR1B1 (biochemical pActivity 5.17) -> Cirsilineol
AKR1B1 (biochemical pActivity 5.19) -> PD179803
AKR1B1 (biochemical pActivity 5.19) -> PD183120
AKR1B1 (biochemical pActivity 5.22) -> PD181683
AKR1B1 (biochemical pActivity 5.24) -> FRANGULIN A
AKR1B1 (biochemical pActivity 5.31); AKR1B10 (biochemical pActivity 8.18; cellular pActivity 6.52) -> CHEMBL1940400
AKR1B1 (biochemical pActivity 5.36) -> PD220045
AKR1B1 (biochemical pActivity 5.38) -> N-(N-Acetyl-sulfanilyl)-glycin
AKR1B1 (biochemical pActivity 5.39) -> PD004748
AKR1B1 (biochemical pActivity 5.39) -> PD231920
AKR1B1 (biochemical pActivity 5.41) -> PD183126
AKR1B1 (biochemical pActivity 5.41) -> Fmoc-L-thiazolidine-4-carboxylic acid
AKR1B1 (biochemical pActivity 5.46); CAMK2A (biochemical pActivity 7.19) -> Ortho-Hydroxyphenylacetic acid
AKR1B1 (biochemical pActivity 5.48) -> PD178117
AKR1B1 (biochemical pActivity 5.62) -> PD178110
AKR1B1 (biochemical pActivity 5.62) -> PD179815
AKR1B1 (biochemical pActivity 5.66) -> PD182762
AKR1B1 (biochemical pActivity 5.69) -> VITEXIN
AKR1B1 (biochemical pActivity 5.7) -> PD182749
AKR1B1 (biochemical pActivity 5.72) -> PD182773
AKR1B1 (biochemical pActivity 5.75) -> Isorhamnetin 3,7-disulfate
AKR1B1 (biochemical pActivity 5.75) -> PD216763
AKR1B1 (biochemical pActivity 5.76) -> PD182682
AKR1B1 (biochemical pActivity 6.0) -> WAY-621748
AKR1B1 (biochemical pActivity 6.02) -> DIHYDROLIPOIC ACID
AKR1B1 (biochemical pActivity 6.04) -> PD178112
AKR1B1 (biochemical pActivity 6.06) -> DANSHENXINKUN A
AKR1B1 (biochemical pActivity 6.07) -> O5-Acetyl-O7-nitrooxyethyl chrysin
AKR1B1 (biochemical pActivity 6.1); PTGDR2 (antagonist; biochemical pActivity 8.37; cellular pActivity 8.37; drug target) -> AZD-1981
AKR1B1 (biochemical pActivity 6.16) -> TIOPINAC
